# FCERI mediated MAPK activation

Organism: Homo sapiens
Source: Harmonizome dataset Reactome Pathways 2014
Set type: pathway

Genes (74):
- IGLV2-11 (immunoglobulin lambda variable 2-11)
- IGLV3-27 (immunoglobulin lambda variable 3-27)
- IGKV1-5 (immunoglobulin kappa variable 1-5)
- IGLV1-44 (immunoglobulin lambda variable 1-44)
- JAK2 (Janus kinase 2)
- IGLC1 (immunoglobulin lambda constant 1)
- SOS1 (SOS Ras/Rac guanine nucleotide exchange factor 1)
- IGLV2-33 (immunoglobulin lambda variable 2-33 (non-functional))
- IGLV3-12 (immunoglobulin lambda variable 3-12)
- IGKC (immunoglobulin kappa constant)
- NRAS (NRAS proto-oncogene, GTPase)
- IGLV2-23 (immunoglobulin lambda variable 2-23)
- IGLV3-16 (immunoglobulin lambda variable 3-16)
- IGHV7-81 (immunoglobulin heavy variable 7-81 (non-functional))
- IGLV3-22 (immunoglobulin lambda variable 3-22)
- IGLV4-3 (immunoglobulin lambda variable 4-3)
- LYN (LYN proto-oncogene, Src family tyrosine kinase)
- PLCG2 (phospholipase C gamma 2)
- MAPK3 (mitogen-activated protein kinase 3)
- MAP3K1 (mitogen-activated protein kinase kinase kinase 1)
- RAF1 (Raf-1 proto-oncogene, serine/threonine kinase)
- MAP2K4 (mitogen-activated protein kinase kinase 4)
- IGLV7-43 (immunoglobulin lambda variable 7-43)
- VAV2 (vav guanine nucleotide exchange factor 2)
- VAV1 (vav guanine nucleotide exchange factor 1)
- PTPN11 (protein tyrosine phosphatase non-receptor type 11)
- LCP2 (lymphocyte cytosolic protein 2)
- IL6 (interleukin 6)
- IGLV5-37 (immunoglobulin lambda variable 5-37)
- IGLV3-25 (immunoglobulin lambda variable 3-25)
- SYK (spleen associated tyrosine kinase)
- GRB2 (growth factor receptor bound protein 2)
- IL6R (interleukin 6 receptor)
- SHC1 (SHC adaptor protein 1)
- PAK3 (p21 (RAC1) activated kinase 3)
- MAP2K2 (mitogen-activated protein kinase kinase 2)
- IGLV10-54 (immunoglobulin lambda variable 10-54)
- GRAP2 (GRB2 related adaptor protein 2)
- IGLV4-69 (immunoglobulin lambda variable 4-69)
- MAPK1 (mitogen-activated protein kinase 1)
- VAV3 (vav guanine nucleotide exchange factor 3)
- PLCG1 (phospholipase C gamma 1)
- CDK1 (cyclin dependent kinase 1)
- IGLC6 (immunoglobulin lambda constant 6)
- IGLV1-40 (immunoglobulin lambda variable 1-40)
- PAK1 (p21 (RAC1) activated kinase 1)
- TYK2 (tyrosine kinase 2)
- LAT (linker for activation of T cells)
- YWHAB (tyrosine 3-monooxygenase/tryptophan 5-monooxygenase activation protein beta)
- FOS (Fos proto-oncogene, AP-1 transcription factor subunit)
- IGLV7-46 (immunoglobulin lambda variable 7-46)
- RAC1 (Rac family small GTPase 1)
- MAPK10 (mitogen-activated protein kinase 10)
- IGLV4-60 (immunoglobulin lambda variable 4-60)
- MAPK9 (mitogen-activated protein kinase 9)
- MAP2K1 (mitogen-activated protein kinase kinase 1)
- IGHE (immunoglobulin heavy constant epsilon)
- PAK2 (p21 (RAC1) activated kinase 2)
- IL6ST (interleukin 6 cytokine family signal transducer)
- IGLV8-61 (immunoglobulin lambda variable 8-61)
- IGLV11-55 (immunoglobulin lambda variable 11-55 (non-functional))
- IGKV4-1 (immunoglobulin kappa variable 4-1)
- IGLV2-18 (immunoglobulin lambda variable 2-18)
- KRAS (KRas proto-oncogene, GTPase)
- IGLV5-45 (immunoglobulin lambda variable 5-45)
- JUN (Jun proto-oncogene, AP-1 transcription factor subunit)
- JAK1 (Janus kinase 1)
- IGLC2 (immunoglobulin lambda constant 2)
- MAPK8 (mitogen-activated protein kinase 8)
- HRAS (HRas proto-oncogene, GTPase)
- IGLC3 (immunoglobulin lambda constant 3 (Kern-Oz+ marker))
- MAP2K7 (mitogen-activated protein kinase kinase 7)
- IGLC7 (immunoglobulin lambda constant 7)
- IGLV1-36 (immunoglobulin lambda variable 1-36)

Link: http://www.reactome.org/PathwayBrowser/#/R-HSA-2871796
